MBD2 (methyl-CpG binding domain protein 2)
Homo sapiens, ChEA3 tissue library, upper GI

Content: genes co-expressed with the factor in samples of this tissue

Co-expressed genes (300):
S100A14, CRYBG1, ACTR3, DUOXA1, SERPINB5, NIBAN2, AIF1L, SCEL, CAST, LAD1, EVPLL, GPR87, NLRX1, GBP6, TRIM29, TACSTD2, IL1RN, ZNF750, GRHL3, SERPINB13, MINK1, ADH7, IVL, ESRP1, GALNT14,
DSG1, GNA15, ME1, MXD1, RIPK4, DSC3, IL36R, A2ML1, RAPGEFL1, SDC1, MPZL2, S100A2, S100A16, LYPD3, GRHL1, TMPRSS11A, PKP1, KRT78, BMAL2, TTC9, TMPRSS11D, LNX1, TFAP2A, SFN, ADGRF4,
EPHA2, AQP3, EPS8L1, PPL, ESPL1, DSG3, ANXA8, DSC2, PTK6, DIO2, SPINK5, SERPINB1, GRHL2, SAMD9, TMPRSS11E, CLTB, BHLHE40, XG, SLK, ANXA8L1, ANXA1, GJB6, ENDOU, EMP1, ARHGEF5,
IQGAP1, CLCA4, MAL, CYP4F35P, ANXA2, GJB5, EVPL, NECTIN4, CHMP4B, RAB10, CA12, HMGCS1, PGD, SQOR, TGFA, TBC1D2, TGM3, CKMT1A, KLK11, EYA2, GRB7, CRYBG2, JUP, DHCR24, NCCRP1,
KLK8, EPS8L2, CAPN14, ZBED2, TTC7A, CKMT1B, KLK10, S100A3, DUOX1, FOXN1, SPTLC1, EHF, SACK1H, MAP3K6, GTF3C1, DUSP5, CYSRT1, PKP3, CCDC71, TMPRSS11B, CAPN1, KLRG2, CLCA2, RHOD, CEACAM7,
ERO1A, TMOD3, KRT13, CAB39, PADI1, SACK1B, KRT16P3, ACTR2, KLF5, NECTIN1, TAP2, RAB25, PAX9, EPGN, SLC25A43, TTLL12, MUC21, TMEM79, GJB2, RHCG, PPP1R13L, SPTBN2, CCNYL1, CLUH, SERPINB11,
DGKA, DOCK9, TGM1, PLS3, VAV3, IRX4, UGT1A7, SLC35C1, ALS2CL, JAG1, GLTP, RP11-486B10.4, IL20RB, GJB3, CWH43, HERC6, PGLYRP3, KRT5, PTPN13, HRAS, SERPINB2, CRNN, BNIPL, KRT4, ETS2,
IL18, ARHGAP27, ITPR2, SERPINB3, CRISP3, CAPNS1, RPS10-NUDT3, USH1G, EPHA1, RHOV, SCNN1B, S100A9, FHIP1A, CSTA, CD207, KRT33A, GIPC1, SEMA4B, KRT15, PLEKHA7, AC005077.14, EIF4G1, SLC7A1, CLIP4, BAIAP2,
EMB, ATP13A4, PYGL, DSP, TPRG1, TUBA4A, GCOM1, ARAP2, FGFBP1, ESRRA, CD44, ANXA2P2, BNC1, ALDH3A2, PADI3, PROM2, AGPAT2, DLST, ZNF185, MREG, FBXL19, PLEKHN1, KRT79, HR, KCNJ5-AS1,
SBSN, PPP4R1, CELSR2, SLAMF6P1, ARHGEF4, SULT2B1, RELCH, DIAPH1, NDFIP2, TMEM54, ANXA11, ECM1, BICD2, PRDM1, ZNF837, ARHGAP23, HOPX, SPRR2A, SUSD4, CLPTM1, GPC1, IRF6, TET3, MAB21L4, TMEM184A,
PRSS27, ABLIM1, CTNND1, DEF6, ERMP1, IGLV5-52, SHMT1, MROH6, ELOVL1, CERS3, PLEKHM1, SLC49A4, PLD2, FRMD6, IFFO2, TPD52L2, APH1A, PEA15, ARHGDIA, ANKRD20A11P, SACK1G, PMAIP1, MCL1, CD109, NEBL,
CALML5, FURIN, KRT3, P4HB, MOB1A, SMURF1, RAP2B, POLR2MP1, TWF1, MFSD1, AC006486.9, IL36A, PABPC1, STK24, UHMK1, KRT32, STK40, GABRP, HMGA1, PDCL2, YOD1, TTC22, RP11-73M18.2, ALDOA, SYPL1
